Chronic Inflammation MP:0002499
Mus musculus, Enrichr library MGI Mammalian Phenotype Level 4 2024

Set type: genes associated with a phenotype
Resource: http://www.informatics.jax.org/

Genes (29):
Smg1 Mmp8 Rabgef1 Ccr7 Ikzf4 Il10 Notum Ptges Plcg2 Uox Nlrp3 Trp73 Gstz1 Lat Il1rn Plau Sh2d1a Krt8 Ptpn6 Lipa Tnfaip8l2 Pip4k2c Ppm1d Fen1 Nfkbia
Plaur Jak3 Tusc2 Hmox1
